hypobranchial cartilage
Danio rerio, ZFIN single-gene phenotypes, by affected structure or process

Small rod-like cartilage that forms between the median copulae and the ceratobranchial cartilages.

Identifier: ZFA:0001522
Synonyms: hypobranchial cartilages
Parent terms: is a pharyngeal arch cartilage; part of pharyngeal arch 3-7 skeleton
Child terms with annotated genes: hypobranchial 1 cartilage (1); hypobranchial 2 cartilage (1)
Aspect: zebrafish anatomy

Genes whose perturbation gives this phenotype (8):
- brpf1 (bromodomain and PHD finger containing, 1): (decreased size) brpf1<t20002/t20002> ZDB-PUB-080515-4
- chn: (absent) chn<b146> (AB) ZDB-PUB-961014-987
- esco2 (establishment of sister chromatid cohesion N-acetyltransferase 2): (decreased thickness) WT + MO1-esco2 ZDB-PUB-110609-59
- fgfr3 (fibroblast growth factor receptor 3): (endochondral ossification delayed) fgfr3<zf3388/zf3388> (AB) ZDB-PUB-200710-20; (endochondral ossification delayed) fgfr3<zf3389/zf3389> (AB) ZDB-PUB-200710-20
- gdf6a (growth differentiation factor 6a): (notched) gdf6a<s327/s327> ZDB-PUB-100309-17; (decreased width) gdf6a<s327/s327> ZDB-PUB-100309-17
- myf5 (myogenic factor 5): (absent) twu3Tg + MO1-myf5 ZDB-PUB-130905-15
- nkx2-3 (NK2 homeobox 3): (absence of anatomical entity) TU + MO2-nkx2.3 ZDB-PUB-231201-6
- nup62l (nucleoporin 62 like): (absent) nup62l<zf3224/zf3224> (AB) ZDB-PUB-190908-1
